resistance to chemicals: normal (fluconazole)
Candida albicans SC5314, Candida Genome Database phenotype annotations

Parent terms: is a resistance to chemicals: normal

Genes whose perturbation gives this phenotype (15):
- CKA2 (casein kinase 2 catalytic subunit): null, heterozygous diploid, classical genetics PMID:15813744
- MDR1 (Mdr1p): null, homozygous diploid, classical genetics PMID:8891134; null, heterozygous diploid, competitive growth PMID:17604452
- CDR2 (Cdr2p): null, heterozygous diploid, competitive growth PMID:17604452
- CAP1 (DNA-binding transcription factor): null, homozygous diploid, classical genetics PMID:9922230
- GPC1: null, homozygous diploid, classical genetics PMID:38072057
- CAALFM_CR09100CA (pyridoxine 4-dehydrogenase): overexpression, heterozygous diploid, classical genetics PMID:15114480; null, homozygous diploid, classical genetics PMID:15114480
- ERG27 (3-keto-steroid reductase): null, homozygous diploid, classical genetics PMID:36475771
- NIK1 (Nik1p): null, homozygous diploid, classical genetics PMID:11270409
- PMT1 (dolichyl-phosphate-mannose-protein mannosyltransferase): null, homozygous diploid, classical genetics PMID:9694829; null, heterozygous diploid, classical genetics PMID:9694829
- CDR4 (Cdr4p): null, homozygous diploid, classical genetics PMID:9767132
- SET1 (histone methyltransferase): null, homozygous diploid, classical genetics PMID:16629671
- PMT6 (dolichyl-phosphate-mannose-protein mannosyltransferase): null, homozygous diploid, classical genetics PMID:10809683
- UTR2 (Utr2p): null, homozygous diploid, classical genetics PMID:15042589
- CDR3 (Cdr3p): null, homozygous diploid, classical genetics PMID:9393682; overexpression, aneuploid, classical genetics PMID:9393682
- RAD54 (DNA-dependent ATPase): null, homozygous diploid, classical genetics PMID:21951709
